Organism: Homo sapiens
Source: LncTarD

Positively regulated targets (5):
- CCND1 (cyclin D1): Ovarian cancer, WNT/beta-catenin signaling pathway(+);cancer progression(+); PMID 32319633
- CTNNB1 (catenin beta 1): Ovarian cancer, WNT/beta-catenin signaling pathway(+);cancer progression(+); PMID 32319633
- MMP7 (matrix metallopeptidase 7): Ovarian cancer, WNT/beta-catenin signaling pathway(+);cancer progression(+); PMID 32319633
- MYC (MYC proto-oncogene, bHLH transcription factor): Ovarian cancer, WNT/beta-catenin signaling pathway(+);cancer progression(+); PMID 32319633
- PCNA (proliferating cell nuclear antigen): Bladder urothelial carcinoma, cell growth(+); Cervical cancer, interact with mRNA, cell proliferation(+); Osteosarcoma, cell proliferation(+);; PMID 28574830, 25921283, 30861164

Regulator (lncRNA or gene): CCEPR (cervical carcinoma expressed PCNA regulatory lncRNA)
